# Exostoses multiple type 3

Organism: Homo sapiens
Source: Enrichr library Rare Diseases AutoRIF Gene Lists
Set type: genes associated with a disease
Resource: https://amp.pharm.mssm.edu/geneshot/

Genes (58):
- ADAMTS2 (ADAM metallopeptidase with thrombospondin type 1 motif 2)
- BCL2 (BCL2 apoptosis regulator)
- BMP2 (bone morphogenetic protein 2)
- BMPR2 (bone morphogenetic protein receptor type 2)
- CAPS (calcyphosine)
- CDK4 (cyclin dependent kinase 4)
- CDK5 (cyclin dependent kinase 5)
- CDKAL1 (CDKAL1 threonylcarbamoyladenosine tRNA methylthiotransferase)
- CDKN1B (cyclin dependent kinase inhibitor 1B)
- CDKN2B (cyclin dependent kinase inhibitor 2B)
- COL10A1 (collagen type X alpha 1 chain)
- COL11A2 (collagen type XI alpha 2 chain)
- COL2A1 (collagen type II alpha 1 chain)
- COL9A1 (collagen type IX alpha 1 chain)
- EDN3 (endothelin 3)
- ESRRG (estrogen related receptor gamma)
- EXT1 (exostosin glycosyltransferase 1)
- EXT2 (exostosin glycosyltransferase 2)
- EXTL1 (exostosin like glycosyltransferase 1)
- FGFR3 (fibroblast growth factor receptor 3)
- FLNA (filamin A)
- FLNB (filamin B)
- FN1 (fibronectin 1)
- FTO (FTO alpha-ketoglutarate dependent dioxygenase)
- GAN (gigaxonin)
- HHEX (hematopoietically expressed homeobox)
- HS6ST1 (heparan sulfate 6-O-sulfotransferase 1)
- IBSP (integrin binding sialoprotein)
- IGF2BP2 (insulin like growth factor 2 mRNA binding protein 2)
- IHH (Indian hedgehog signaling molecule)
- ITGA10 (integrin subunit alpha 10)
- KCNQ3 (potassium voltage-gated channel subfamily Q member 3)
- MYC (MYC proto-oncogene, bHLH transcription factor)
- NOS2 (nitric oxide synthase 2)
- NOS3 (nitric oxide synthase 3)
- PCNA (proliferating cell nuclear antigen)
- PGD (phosphogluconate dehydrogenase)
- PTER (phosphotriesterase related)
- PTH (parathyroid hormone)
- PTH1R (parathyroid hormone 1 receptor)
- PTHLH (parathyroid hormone like hormone)
- PTPN11 (protein tyrosine phosphatase non-receptor type 11)
- RAD21 (RAD21 cohesin complex component)
- REN (renin)
- RFLNA (refilin A)
- RFLNB (refilin B)
- RUNX2 (RUNX family transcription factor 2)
- SFRP4 (secreted frizzled related protein 4)
- SLC30A8 (solute carrier family 30 member 8)
- SLMAP (sarcolemma associated protein)
- SMAD3 (SMAD family member 3)
- SMPD1 (sphingomyelin phosphodiesterase 1)
- SMPD3 (sphingomyelin phosphodiesterase 3)
- SOX9 (SRY-box transcription factor 9)
- STS (steroid sulfatase)
- TG (thyroglobulin)
- TIMP1 (TIMP metallopeptidase inhibitor 1)
- TRPS1 (transcriptional repressor GATA binding 1)
